Organism: Mus musculus
Source: miEAA, miRTarBase mature

microRNAs (11):
mmu-miR-132-3p, mmu-miR-212-3p, mmu-miR-291a-5p, mmu-miR-291b-5p, mmu-miR-3065-5p, mmu-miR-3074-1-3p, mmu-miR-30e-5p, mmu-miR-3105-3p, mmu-miR-343, mmu-miR-5125, mmu-miR-541-5p

microRNA set: Cdc37l1
